Organism: Bos taurus
Source: Gene Ontology annotations
Aspect: biological process
Evidence codes: IBA biological aspect of ancestor; IEA electronic annotation; ISS sequence or structural similarity

Genes annotated directly (2):
- ALKBH7 (alkB homolog 7): involved in, IEA; ISS
- PPIF (peptidylprolyl isomerase F): involved in, ISS; IBA

GO term: regulation of mitochondrial membrane permeability involved in programmed necrotic cell death
Any regulation of mitochondrial membrane permeability that is involved in programmed necrotic cell death.
Identifier: GO:1902445
Synonyms: regulation of transport across mitochondrial membrane involved in programmed necrotic cell death
Parent terms: is a regulation of mitochondrial membrane permeability; part of programmed necrotic cell death
